Organism: Rattus norvegicus
Source: Gene Ontology annotations
Aspect: molecular function
Evidence codes: IEA electronic annotation; ISO sequence orthology; ISS sequence or structural similarity

Genes annotated directly (3):
- Mgat4a: enables, IEA; ISS; ISO
- Mgat4b: enables, IEA; ISO
- ENSRNOG00000069701: enables, IEA

GO term: alpha-1,3-mannosylglycoprotein 4-beta-N-acetylglucosaminyltransferase activity
Catalysis of the reaction: UDP-N-acetyl-D-glucosamine + (N-acetyl-beta-D-glucosaminyl-1,2)-alpha-D-mannosyl-1,3-(beta-N-acetyl-D-glucosaminyl-1,2-alpha-D-mannosyl-1,6)-beta-D-mannosyl-R = UDP + N-acetyl-beta-D-glucosaminyl-1,4-(N-acetyl-D-glucosaminyl-1,2)-alpha-D-mannosyl-1,3-(beta-N-acetyl-D-glucosaminyl-1,2-alpha-D-mannosyl-1,6)-beta-D-mannosyl-R.
Identifier: GO:0008454
Synonyms: alpha-1,3-mannosylglycoprotein beta-1,4-N-acetylglucosaminyltransferase activity
Parent terms: is a acetylglucosaminyltransferase activity; is a catalytic activity, acting on a glycoprotein
